hypoxanthine salvage
Caenorhabditis elegans, Gene Ontology annotations

Any process that generates hypoxanthine, 6-hydroxy purine, from derivatives of it without de novo synthesis.

Identifier: GO:0043103
Parent terms: is a purine nucleobase salvage; is a hypoxanthine biosynthetic process
Aspect: biological process
Evidence codes: IBA biological aspect of ancestor

Genes annotated directly (1):
- adah-1 (adenosine deaminase): involved in, IBA
